# Glycogen Synthetase Deficiency

Organism: Rattus norvegicus
Source: PathWhiz, Enrichment Map gene sets
Note: members projected from human orthologs

Genes (11):
Agl Amy2 Gck Gpi Gusb Hk2 Pgm2l1 Pygl Ugdh Ugp2 Ugt2b1

Identifier: PW122096
